Gene set: Smallpox
Species: Homo sapiens
Database: Enrichr library Rare Diseases GeneRIF Gene Lists
Set type: genes associated with a disease
Resource: https://www.ncbi.nlm.nih.gov/gene/about-generif

Genes (35):
- C3 (complement C3)
- CCR5 (C-C motif chemokine receptor 5)
- CD274 (CD274 molecule)
- CD74 (CD74 molecule)
- CSF2 (colony stimulating factor 2)
- CXCL1 (C-X-C motif chemokine ligand 1)
- CXCL8 (C-X-C motif chemokine ligand 8)
- EGLN1 (egl-9 family hypoxia inducible factor 1)
- HIF1A (hypoxia inducible factor 1 subunit alpha)
- HSF1 (heat shock transcription factor 1)
- IFNG (interferon gamma)
- IL10RB (interleukin 10 receptor subunit beta)
- IL12RB2 (interleukin 12 receptor subunit beta 2)
- IL18 (interleukin 18)
- IL18R1 (interleukin 18 receptor 1)
- IL1A (interleukin 1 alpha)
- IL1B (interleukin 1 beta)
- IL1RN (interleukin 1 receptor antagonist)
- IL2 (interleukin 2)
- IL4 (interleukin 4)
- IL6 (interleukin 6)
- IRF1 (interferon regulatory factor 1)
- MARCO (macrophage receptor with collagenous structure)
- MKRN3 (makorin ring finger protein 3)
- MTHFR (methylenetetrahydrofolate reductase)
- NFKB1 (nuclear factor kappa B subunit 1)
- PLXNC1 (plexin C1)
- S100A11 (S100 calcium binding protein A11)
- SEMA7A (semaphorin 7A (JohnMiltonHagen blood group))
- STAT3 (signal transducer and activator of transcription 3)
- STAT6 (signal transducer and activator of transcription 6)
- TAP1 (transporter 1, ATP binding cassette subfamily B member)
- TNF (tumor necrosis factor)
- TNFRSF1B (TNF receptor superfamily member 1B)
- VEGFA (vascular endothelial growth factor A)
